Factor: RBPJ (recombination signal binding protein for immunoglobulin kappa J region)
Organism: Homo sapiens
Source: GTRD 20.06 (part 3 of 7)
Method: at least one ChIP-seq meta-cluster of the factor in the promoter, -1000 to +100 bp from the transcription start site

Bound genes, continued:
RIN2, ENSG00000267334, DENND5A, SFT2D1, AC097639.1, AL161772.1, ENSG00000184220, LMO7, WNT5A, ENSG00000257355, KIDINS220, EFNA4-EFNA3, FAM91A1, IFTAP, TCFL5, ZNF587B, SLFN12, PGF, ENSG00000249673, RGS2, AP001972.4, THAP2, AL020996.1, LOC124904072, TNFAIP3,
RNF185, HAPSTR1, MIR3124, GPR137B, ENSG00000278895, ENSG00000232756, CSE1L-DT, BCL11A, ENSG00000217566, ATP13A2, BBS7, INTS8, TMEM123-DT, MRPL20, AKAP7, AC104506.1, DENND4B, PLG, UXS1, SNAI1, ENSG00000255508, SKA3, CHRDL1, SMARCE1, DDX6,
WNT4, HMGN4, CKAP5, GEN1, ZNF710, ENSG00000226986, SYNPO2, LOC124904544, DLAT, CASC8, EIF2AK1, ENSG00000272104, RIIAD1, TUSC1, LOC124903567, RWDD2B, ENSG00000271335, EFCAB5, ENSG00000259669, AL138762.1, HNRNPA3P7, ANKRD20A8P, AZGP1, ENSG00000223559, SNORA14B,
ZNF34, ARHGAP21, CHCT1, GSE1-AS1, KGD4, TM2D2, MRPS21, DLST, ENSG00000273004, TMPOP2, ENSG00000279698, GPSM2, PCGF3-AS1, ADGRL2, C2orf69, PAPSS1, RASAL2-AS1, ATP8B1, GTF2I, RNY4, BCRP2, ACTR3B, ENSG00000273341, PARP6, ENSG00000260282,
ENSG00000254678, CELSR3, MIR320A, ATP8B3, DOCK10, ENSG00000267477, NDUFS6, GMCL1, SLC25A26, GBX1, AC126773.6, EIF1, RNF138, ENSG00000271380, ZNF80, ZNF750, LINC01260, KCNS3, RANBP3L, FAM217B, TAF6L, CILP2, AC010463.3, TTLL11, RPSA,
H2AC21, ANKRD39, ENSG00000259595, CLUH, SACK1A, GLT8D2, TMEM144, ZNF780A, ATP5MC2, ASPHD1, TEF, ACBD7, ARRDC1, SYPL2, ENSG00000237945, RTL3, ANKFN1, AL137224.1, ITGB8, PLEKHM1P1, WNT2B, LINC03009, C19orf33, KBTBD3, HMGN2,
ENSG00000204709, ZNF84-DT, GAS6, RPL38, RBMX2, CSNK1A1, DSCC1, CFHR4, NAXE, CMTM8, MORC3, MYO5C, HSH2D, NLGN2, CPD, HMG20B, RMP24P1, CTNND2, RTTN, GLI2, TXNDC17, NAXD, DEDD2, RANBP3, MPHOSPH10P1,
PFKP, TSPAN33, RADX, CCND1, ZFAT, SAXO6, PIGK, PSMD7-DT, UHMK1, LOC339666, HAS2-AS1, SNORD45C, AP001496.1, PXYLP1, DLG3, AC026471.1, AC008667.4, H1-4, ENGASE, AF129075.2, MEX3A, CCL2, TNKS, ENSG00000267174, MND1,
DDX19A, AC245014.1, PYGB, UFL1, TPRA1, ACADS, ENSG00000173366, RWDD2A, TBC1D14, CCDC163, CYB5R1, FN3KRP, FAM86B1, ZNF343, MAP3K3, BRF2, AQP1, SPATA22, NUDCD1, ENSG00000269026, ENSG00000267422, PAPOLA, XPC, SFXN3, AC008060.2,
JAGN1, SEC11A, EPHA5, RNU6-826P, ENO1P1, PPWD1, AL109976.1, JCAD, DCAF7, MAP1LC3B2, PRKG1, ARHGAP1, LOC105373346, SPX, YRDC, ENSG00000259425, AC129510.1, ZNF354A, DDX25, SCML1, ILK, COL4A4, LRRC8E, SEMA6A, DTD1,
ENSG00000267433, RARA, BAHD1, SLC7A8, STIM1-AS1, KRTAP3-1, FASN, RAB27B, KLK6, MAFG, NUDT2, MIR550B1, VPS25, ZBP1, TUBGCP2, RPRD2, PSMB7, ENSG00000267280, NUP93, AC010504.1, LINC01128, CCDC196, EIF2B2, MTRF1L, SLC25A19,
ACOT7, FMNL1, FBXO15, ENSG00000163156, ADAR, OSBPL7, ENSG00000231392, MDH1B, GINS4, CAPZA2, XYLT1, PARAIL, MIR759, F12, MOAP1, MIR548AJ1, MADD, PHRF1, PDZD2, SCGB1D2, NCF4, CCDC88A, DHRS7, ZNF202, FLRT3,
ASAP2, SLCO2B1, ZNF569, RABEP1, PLBD2, BCAS2, NRIP3, F2, MED20, ELF1, MRPL10, SCYL3, GSTO2, WARS2-AS1, PRSS54, USP48, ENSG00000271918, LOC105371574, LOC101928994, CEP162, H2AC13, KLHL17, KDM2A, KLHL24, PLBD1,
NR4A3, MIR378D2HG, ENSG00000257155, YTHDC2, ING2, MIR3622B, SFRP1, BCKDHA, SNURF, HHATL, SELENOO, RPL36AP21, DDX46, ANTXRL, DACT3, CSDE1, TTBK2, ZNF501, ABAT, TGFBR3L, MAP3K7, ENSG00000253882, LINC01350, STMN3, LGMN,
CDKL1, PBX2, CDH18, TSPAN10, ENSG00000240063, GALC, SLC27A6, LMX1A, SIAH2, GSTT4, MDS2, LINC03133, CLCN2, FMO6P, ENSG00000232765, PLBD1-AS1, NAT10, ING5, PRELID1, STX2, ATAD2B, CACNA2D4, DIPK2A, CNIH3-AS2, ZNF395,
MICALL1, HSP90AA1, MT-ND3, GLRX5, ENSG00000271395, WASHC3, SDHC, CEP120, FOXR1, AC015818.5, WDFY4, SYTL2, ENTPD2, CDT1, BTG3-AS1, WWP1, POLD1, CNOT10, ADCY6, ENTPD1-AS1, RPL30, ERCC4, EPIC1, GIMAP3P, TMEM243,
AC005381.1, GYG1, GLUD1P3, MT2A, ABCB4, MED1, PTBP3, SH3RF3, MYO1B, ENSG00000250346, CIMIP6, AC022188.1, REL, ENSG00000264589, NABP1, HJURP, CCM2L, LINC00494, AC026471.5, DIS3L2, SELL, PLAGL2, UMPS, GFUS, GUCD1,
NRP1, LCE3A, AC087623.3, H2BC15, KRT8P12, FAM47E, EFEMP2, CYP2S1, ENSG00000233797, CLINT1, CC2D1A, ANP32E, OCIAD1, IFNAR2, MAPK14, SNX33, COG5, PRRG2, MAPK8IP2, AC007950.1, ZNF658, SUPT5H, LOC101929494, AC010273.2, KCNK2,
SETDB2, ENTPD3-AS1, C1RL, AC084082.1, VPS26C, AP2M1, HS1BP3-IT1, PRR15, MAPK8, CHFR, E2F5, WASH3P, SCYL2, PLAT, AC004803.1, ZCCHC7, TMED8, TOX-DT, SLC6A1-AS1, LCN15, ENSG00000237265, ZNG1B, MIR6124, ENSG00000256591, PHOSPHO2,
MANEAL, SLC39A13, UBE2J2, MRPS10, TFRC, HGS, ENSG00000214559, AKAP9, LAD1, ATF5, ENSG00000255585, KDM3A, ZNF528, CEP76, AC084018.2, DOK7, FHIT, POLR2C, FAM27C, HMCN1, GLB1, CDON, FOLH1, TMBIM1, RIDA,
AF127936.1, CD46P1, MIR3613, ENSG00000230021, HLA-B, TMEM41B, AC026726.1, FRG1BP, ENSG00000234928, KMT5C, ASB1, MAPK15, TUBE1, NEIL2, AC245884.8, TMEM37, GDF2, DHX57, PTPRS, SOX5, KNTC1, ERP29, AAK1, ITGB2-AS1, ZDBF2,
CHST8, CFAP95, ST3GAL2, PC, PPAN, NUP42, ENSG00000225398, PMPCB, ZNF701, NEURL2, SWT1, HSCB, SPIRE2, AC034213.1, NCSTN, RPGRIP1L, LINC01730, RTEL1-TNFRSF6B, ENSG00000227742, LUARIS, TRHDE, ZIC2, EMX2OS, MAP1S, P2RY2,
AL133215.1, CPAP, GPC2, VHL, ENSG00000238262, CLMAT3, LGALS3, CARD19, NUDCD3, ZNF687, ZNF836, IFT74, TMOD1, CD247, CXorf58, GAL3ST4, TESK2, JARID2, TCAF1, KLRK1, ZFAND6, PDLIM1, RBP4, KCTD3, CNOT12,
B3GAT3, ESF1, MFSD6L, DBNDD1, NFATC3, CES2, MIR4437, SEPTIN1, TEPSIN, LOC124900916, THAP8, AC112219.2, ENSG00000265574, AP001172.2, IFT70B, WDR24, VTRNA1-1, POU2F1, NME8, UBOX5, VMA12, PCBD2, CARM1, ZFAND2B, SPG11,
RANBP3-DT, RNPS1, PZP, MIA, RNF31, FCGRT, KLHL12, ZSWIM8, ENSG00000261459, ELOVL2-AS1, AP003068.3, DHX33, SPAG9, CCDC152, BTBD10, CTDP1-DT, PPT2-EGFL8, MAT2B, AC084125.4, ENSG00000263096, VTRNA1-2, ENSG00000228522, PILRA, MBOAT2, ENSG00000270316,
USP13, EVL, IFT54, ENSG00000229498, C11orf68, ZNF135, IGLV11-55, BSX, MMP11, GEM, S1PR2, INCA1, QRICH2, SDCBP, SREBF2, PHACTR4, AP001094.2, RABL2A, PDE7B, SLCO2A1, LRRC40, STAG1-DT, ENSG00000279889, ENSG00000279692, CFAP206,
ZNF827, SUMO1, EGLN3, AC129492.2, OTX1, LOC101928053, AC080013.5, MYOF, ARHGAP26, JADE1, ENSG00000273015, ACTN1, RBKS, WDR81, TNXB, ATP6V1G2-DDX39B, ENSG00000111850, MTBP, CCL5, RAB21, GNGT2, EXTL2, CUX1, ANGEL1, AL162591.2,
BCL6, KLRG1, FKBP2, G3BP1, NPC1, RAD51B, NUCB1, ZNF518A, ENSG00000264488, FBXO24, LINC02331, ENSG00000274923, CIC, SRP14, NRBP2, LOC105371508, ZNF611, ALDH1L2, ENSG00000214439, AL365330.1, ENSG00000236269, IGSF11, MEOX1, STOX2, PLB1,
CDKN2AIP, FAR2-AS1, SPATS1, BAALC, RPS3AP18, LINC02363, RAB3A, ADGRB2, LOC100421257, MEF2C-AS2, RAB6A, PLEKHO1, TRAM1, ERGIC3, ENSG00000245910, OLFM4, MVP, RNF216, TNNT2, ANAPC13, RTN4IP1, ENSG00000258793, ENSG00000230104, AC100791.1, AC114956.1,
CERS6, AC005394.1, UBR7, EIF3E, UNC50, TUSC3, NOP53, AC116337.3, PGM3, MVD, RNU6-1301P, ENSG00000272502, ISOC2, TIMP4, CNOT1, SNORD48, ENSG00000233639, PMF1-BGLAP, VPS13C, UNC119, IAH1, CYBRD1, MAFB, PTPRB, DNMT3A,
KDM7A-DT, LTO1, ENSG00000279747, RNU7-25P, CNIH2, MCMBP, FAM24B, H2AJ, TGIF2-RAB5IF, AC025048.1, MAN1B1, RIMOC1, ARID2, BST2, RMDN2, VPS28, SLC25A5-AS1, AC004691.1, ENSG00000257488, IGHVII-28-1, RNU6-194P, MED15, SAMD4B, EIF4E, IL20RA,
TF, KIF20B, PTHLH, AC007556.1, RALA, TIGD5, UTP25, GPR37, MRPL40, ENSG00000111671, ACSS1, ENSG00000267552, ENSG00000279410, SEPHS2, DENND2A, EXOSC4, DBN1, SEC1P, SERPINA12, WASHC4, EPHX1, HPS4, TSPAN15, BTBD2, ENSG00000282682,
DDX11L5, TAB2, ACIN1, PITPNB, PEBP4-AS1, CMIP, LEO1, B9D1, ERMP1, ZNF449, ENSG00000270008, MDM4, DNAAF10, EXT1, COL6A4P1, LINC02899, STK32A, CLIP3, LINC02984, ENSG00000213228, RLBP1, RPL8P4, PYCARD, MIR4756, MBL1P,
LINC03122, LINC01567, CWC25, ZNF106, MED17, MED27, CT83, AL353622.2, SNX3, SNX13, ZFP36L1, NADK, ENSG00000251131, EME1, TADA3, ARHGEF11, LGI1, FAM222A, NRN1L, ANKS6, TAPT1-AS1, RAB6B, AC092720.1, CCDC71L, EFHC1,
CEP89, ERMN, ENSG00000261319, FKTN, MRPS11, MACC1-AS1, MRPS5, ENSG00000271741, DTX1, DNHD1, AC118553.1, ST6GALNAC6, RNF145, ITFG1, ERH, KLHL36, TONSL, ADORA2B, TTC39A-AS1, HOMEZ, RSBN1L, ENSG00000260742, AKR1E2, SPATA33, AZIN1,
CYRIB, MIR3202-2, NKAIN1, ENSG00000262001, CPSF4L, QSOX1, AC105219.2, NWD1, GNL1, RPL12P43, VCP, TRAIP, RPL23AP8, PEMT, AP001198.2, ZNF296, AC108868.2, MAML3, CDYL-AS1, PKD1P6, LOC105371580, ENSG00000270708, PRELP, ERLEC1, DHRS4L2,
IPO8, NEAT1, ENSG00000235497, ENSG00000256804, SLC60A2-DT, ADAM18, VPS26B, LHFPL2, APOD, LRRC57, GINM1, USF2, ARMC10, CCR5AS, ENSG00000275038, GFOD1, GTF3C4, GUSBP12, DDIAS, TRPM1, P2RY11, GTF2F1, ITGA7, C22orf23, KC877392.1,
UBE2W, SMKR1, IFT22, NUDT15, ENSG00000264570, AC087289.5, ZMYM5, SENP7, SMIM20, MIR25, TYMP, LINC02579, RNH1, BOD1, MIR5087, SNX8, COMT, RNF169, HEMK1, TUT7, UFC1, MROH2A, ZNF286A, LXN, ZNF613,
NFIA-AS1, KLHL18, RN7SL692P, ZNF542P, GGA3, RHOBTB3, LPCAT4, RPS4Y1, MIR4513, GHITM, ZSCAN5A, ACVR2B, LIN37, LOC102724700, TOMM40, PCBP4, TIMP2, SLC20A2, PPIG, PTCHD1, ENO1-AS1, LINC01587, PHLPP1, MB21D2, ARL6IP1,
ENSG00000238045, MOB4, COL9A3, ITGA3, DNAJC27-AS1, ENSG00000273084, GUSBP5, ENSG00000258658, TTC7B-AS1, MIR3143, AC090948.2, CRY2, COL27A1, NRXN2, KPNA5, MBNL1, LOC388282, OXSR1, POLR1A, ENSG00000261522, PPIC, FRS3, SLC24A4, GFER, PRKCQ-AS1,
TRBC2, ZNF516-DT, MLLT1, SAP18, ISL2, MIR1915HG, RSPH1, ENSG00000245904, FAM149A, OLAH, ANTXR1, ZIM2, IPPK, CPEB2-DT, ENSG00000249421, MGST3, ENSG00000251537, ENSG00000229345, AL161729.1, ENSG00000240524, PSMD14, LAMC1, RPL7AP60, NMRAL1, TMEM60,
NCOR1, ZWILCH, EFEMP1, ENSG00000283208, LOC101927793, RPSAP31, C19orf44, SRRT, ZNF112, TIMM29, ZNF284, LNX2, TSPAN31, CPNE3, HSPA6, ENSG00000234571, XG, C4BPB, MTND5P2, MAGEA10, TBC1D13, TRIM27, FUT5, LRCH1, PHLDA1,
RAD23B, ENSG00000276859, POLG2, AL450468.2, NUB1, DNAJA3, MAGEH1, C9orf85, MRPS35, ENSG00000233328, BTN3A1, MED4, DPM3, TTC23, SNORD59A, RPA2, MIR4659A, EID1, ALDH7A1, CCDC69, COG2, ACSF2, PCTP, ENSG00000259609, NPBWR2,
NIT1, ENSG00000283529, ZNF578, USP25, SMG1P5, PATZ1, ATP6V1C1, CCDC121, PCDHA4, PCBP2, AC007780.1, FAM117B, ENSG00000235785, ODC1, MAP3K13, RANBP2, SLC61A1, HCG9, STK10, CNTNAP2, XTBD1, IFFO1, RNF14, ENSG00000259316, AC121757.1,
DNTTIP2, ENSG00000218363, KRIT1, CFAP92, ENSG00000258728, AC073050.1, CX3CL1, AC010969.1, SLC35F3, ENSG00000215154, MBLAC1, MYL10, MIR5696, HACL2, USP44, CHMP6, LYL1, ZNF8-DT, ENSG00000259863, POLR1G, WFDC3, ARSD, NBDY, TMEM214, ITPR1-DT,
TNPO2, LOC124904546, ENSG00000158169, ARL2BPP10, AC009119.2, AC022784.3, TRAPPC2B, FST, ACTL6A, ENSG00000228065, ENSG00000164616, MICAL1, BLVRB, GMPS, ENSG00000237810, ADGRL1-AS1, DENND1B, PTDSS2, ENSG00000273179, TEX14, DENND6B, AL353803.2, DSG2, ABCC6P2, HOMER2,
SRRM2, AC016737.2, ENSG00000266885, ZNF502, SFPQ, HCST, CDR2, CNTN2, ENSG00000258417, AC026470.2, CPED1, ENSG00000253695, IL12A-AS1, ENSG00000267321, KCNN3, TFR2, ENSG00000267630, ZBTB8A, BTBD1, SQSTM1, MAP7D1, KIFC1, CHM, TAF13, ANKRD54,
AP3D1, COQ4, DDR2, SNRNP40, PIP4K2A, RPP14, IARS2, DICER1, GNLY, RYR3, SPRED1, SIPA1, PPP4R4, AL109811.4, MARS2, LINC01460, IFT74-AS1, TAOK3, ANXA4, WDR87, VPS41, TMEM97P1, COL21A1, LINC01770, RCOR1,
FHIP1A-DT, RNF144B, ENSG00000256030, DOCK9, HK2-DT, PSMA3-AS1, H3C1, PSMA2, PHYKPL, NFATC2, RASGRP4, ENSG00000213888, IFIT3, SMARCC1, RPL23AP82, CFAP58, ARL13B, ENSG00000228144, NDUFS2, ENSG00000177738, BZW1, UBL7, SLC9A5, ZNF35, AL121906.1,
IGHV3-30-2, SPMIP1, NKAIN2, ENSG00000274775, LOC124904795, AL357078.1, FOXN4, SDAD1, ENSG00000262583, FKRP, ENSG00000232044, AL050403.2, AC084125.1, RN7SL820P, LRRC52-AS1, RFX3, SLC25A33, RPPH1, GFPT2, TMEM39B, SV2C, ZNF778, HSPA4, GTF2H2C, CDK2AP1,
PYROXD2, WLS, IGHV4-34, ZDHHC4, CASKIN1, ADAMTS5, COX4I1, DECR2, ENSG00000271495, RNA5S12, PSMG3-AS1, FAM161A, NME4, PLEKHM2, NINJ1, LILRB1, PRSS30P, ENSG00000224167, PHTF1, H6PD, AC104564.3, ZNF790-AS1, ENSG00000276116, VIL1, NFKBIA,
LOC124900430, MHENCR, LINC01780, ENSG00000260848, N4BP2, AC009812.1, HIPK1-AS1, ENSG00000237926, SIGLEC17P, APBB2, ENSG00000260005, CCDC88C-DT, GMEB2, ACOT13, DIAPH3, ENSG00000250762, BDH1, VAT1L, RPL7L1, MAP7, ENSG00000279988, NALT1, ZNF175, CCDC33-AS1, COX7A2L,
SLC33A2, SERAC1, ENSG00000145075, NOTCH3, ZMYND8, RN7SL743P, C3orf85, SLC52A3, TRIM13, FPGT, CCNB2, ATP1A4, ACTR5, SOCS2-AS1, ITPRIP, AL121820.2, EXTL3-AS1, AC024475.1, LINC00937, CAPRIN2, ERCC1, SERPINA10, SNORD42B, AC011456.1, ZNF295-AS1,
MIDEAS-AS1, LOC105376892, SLU7, LSM14A, INPP5B, HARBI1, ZNF396, AQP6, LINC02210-CRHR1, ZNF592, ERLN, MIMS1, ENSG00000214265, RNU6-565P, LRTM1, AL451007.2, EIF3F, ENSG00000229201, ENSG00000279536, ENSG00000258569, RBM26, PTPRM, MYG1, PLPP5, RFC2,
ZKSCAN1, ENSG00000258384, TRAPPC6A, ENDOV, BMAL1, RN7SL688P, PLSCR3, QTMAN, LINC01775, CLK4, AACS, KLHDC7A, UGDH-AS1, LOC124900414, ABCC6P1, ENSG00000258560, LINC00485, SNX24, CRYZL2P, AL023881.1, LOC102723324, AC073896.4, TMA7B, DGKI, ECI1,
COQ10B, ENSG00000226314, ENSG00000279601, ATP6V0D1-DT, IDH3B, NPM1, RN7SKP22, CAPSL, KRABD5, TEX29, EPN3, AFF4, CDK2, FSIP1, AKAP8P1, ENSG00000272662, PBX1, NPLOC4, DDN, CHTF18, GADD45B, RAP1A, TMEM69, TCP11L2, CCDC32,
ATL1, TENT4A, GREB1L, TDG, IGLV4-60, AC005100.1, LRRC15, PON2, SQLE-DT, NTAQ1, ENSG00000255166, GREP1, FAM149DP, ZSCAN31, UBASH3B, AJ009632.2, CDH11, UBE2Q2P1, DLGAP1, SCAMP1-AS1, MIR3616, LINC00216, PTER, AC025262.1, ENSG00000214369,
SLC25A44, SF3B1, VAV3-AS1, ARMH3, KCTD5, TMED4, GNS, UBLCP1, SNAI3-AS1, PCOLCE-AS1, GABPA, PARM1, STARD5, TMBIM6, FXR1, CUL4A, CACNA1E, PMS1, PIK3R1, ANKRD55-AS1, PCYT1A, AC063977.6, NOP14, ENSG00000271853, KRTAP5-AS1,
RPL18A, RNF121, AL049871.1, ELF2, DTD2, RNU6-564P, NDFIP2-AS1, RNA5SP240, POLR1F, MTX3, SPDYA, ENSG00000280178, ZNF300P1, VPS51, FAM186A, RALGPS2, ASTN2, RN7SL809P, HOXB-AS1, NUP155, ENSG00000228624, SERTAD3-AS1, ENSG00000282381, LINC01820, SCAND3-AS1,
CLDN15, PHLDB3, KRCC1, ENSG00000255872, ENSG00000273025, MIR8059, FLRT2-AS1, USP53, SUMO2, FCRL3, TRIP13, LEF1, RNU1-38P, FAAH, BLTP3A, NSL1, ENSG00000277782, TGIF1, LINC00957, GPR35, CATSPER2P1, ZNF536, ZNF529-AS1, PQBP1, MEF2A,
EPDR1, PFKL, HMGN1, TAF1A, DHX58, ZNF583, PMP22, LINC00309, AP001437.1, GSTM4, SNRNP48, MRPL15, GM2A, CHRNA7, TRPC1, NUP93-DT, VEPH1, PRKY, SLC67A2, ENSG00000238018, CFAP251, GUCY1A2, ENSG00000260565, HEPACAM, PFKM,
DOC2A, AC134772.1, SLAMF1, AMOTL1, BCL7C, SRSF4, PTOV1-AS1, NOL3, METTL1, P4HA1, MED14, SLC40A1, HAUS4, FRMD6, LY96, AC090607.5, GGT7, PDIA3, AL137027.1, DLG5, NGRN, PRKN, LINC02166, RHOH, RPS6KA2,
LINC01703, NOP56, RPUSD4, ATXN1, TMEM263, ENSG00000258704, PRAMEF15, COMMD3, ENSG00000262481, AC069185.1, AQP4, HEXB, DIP2B, ENSG00000248925, GOLPH3, MARF1, RAB33B, KHDC1, MYB, CHAF1B, ENSG00000283411, LOC646012, DYNC1LI2, PHF6, INPPL1,
KCNMB4, RECQL4, LOC124906209, AL161937.1, RASSF5, TERF2, KRI1, NOL7, TBC1D9B, RPL24P8, LOC124904767, LOC124906685, TGFB2, ADAMTS18, ENSG00000283196, AP001160.3, DDX39B, BSN-DT, LRRC46, ENSG00000278077, ENSG00000261759, BAG3, TRIM59, AC090099.1, RBBP8,
TOB1-AS1, PKD2L2, TNFSF13B, ENSG00000274245, ENTPD7, HNMT, ACADVL, ATF2, MRPL11, TPRG1L, ABCD1, ENSG00000279650, CCNYL1, ZIC4, MT-RNR2, SNORD35B, ZNF706, KDM1B, SLC6A1, AL158832.1, SPDL1, NR2C2, ENSG00000267142, KCNT2, TMED10,
EDDM3B, CNBD2, DFFA, ENSG00000177822, ASCC3, C19orf53, FCRL6, ETS2, EMB, RNU1-76P, ZNF426, ENSG00000254332, SRSF2, NUF2, H2AL3, ENSG00000272162, ENSG00000229299, LCN12, ENSG00000224467, H2BC9, AC005229.4, ESR1, CHD1, TAF1C, ENSG00000266036,
ENSG00000274605, ANKMY1, SLC34A2, TRAJ30, BRAT1, TMEM14C, ZNF610, ENSG00000227141, CHIC1, POLR1H, ENSG00000238165, MERTK, TRIM36, ENSG00000274915, ACSS3, SNRNP200, XIRP2, P2RX5, AC135178.4, SH3TC2-DT, SYMPK, ABHD17B, TMEM51, DIP2A, MISFA,
CAPRIN1, SLC2A8, RIN3, IRX3, PGK1, ZNF460, ZNF326, CFAP20DC, PIP4K2C, ENSG00000229338, RBM45, SMG9, RRM1, PIBF1, ITFG2, S100A9, MOSPD2, LAMTOR5, MIR6781, ZNFX1, MIR4664, LINC00471, TENT5B, ITSN2, ORAI1,
COX7A2, SH3GLB1, RN7SL685P, ZNF280D, PRICKLE3, ENSG00000237276, CAMSAP2, PRMT9, ENSG00000241946, KLHL27, DSE, METTL18, ATP23, THAP12P8, WARS1, NCR3LG1, NYAP1, TRAJ41, CDHR3, RN7SKP134, AL035404.2, ENSG00000239332, ENSG00000176510, MAB21L3, TMEM150B,
HERPUD2-AS1, FGD4, PTMA, BMI1, SLIRP-OT1, IKBIP, ENSG00000283245, ENSG00000255339, THOP1, AC009133.2, DEAF1, MIR638, SYT6, UBL4A, ENSG00000224078, POTEC, FIGN, DORIP1, ZNF430, TRBJ2-4, POU3F1, POLD4, FGF1, SNORD15A, SLC25A4,
TOP2B, NAA50P2, BCL2L11, MIR365A, STAT1, CAPN7, LSM4, CREB1, LOC124904917, C6orf118, ENSG00000256083, MIR6813, UTP20, FKBP9P1, TMEM59, ENSG00000251685, CXCL11, CHCHD5, AC016745.2, AC025287.2, BBX, RP9P, MRPS22, PCDH19, EML5,
CCNYL2, TNIP3, HADH, COX16, NAALADL2, GCC1, MICAL2, MT-TP, SLC38A7, SFTA1P, ENSG00000246877, ENSG00000255513, DIRAS2, MAP3K21, RRAGD, MIR802, SLC30A1, TRAM2, MORN5, LIPT2, FAM124B, AC084346.1, CCDC192, STEAP2, PROX1,
P3H4, HLA-E, CASP8AP2, TEKT3, MYL2, MATCAP1, AC008686.1, FIRRE, TMEM185B, ZNF155, ENSG00000241146, AC007731.3, TTC12-DT, NOTCH4, AMHR2, JMJD6, LINC01647, TAGAP-AS1, PDHX, ENSG00000283064, AL353801.3, ENSG00000228791, RAD21, SFT2D2, ATP8B2,
SIGLEC15, AKAP8L, TRIAP1, COPS5P2, AC021016.3, DPP6, MBD3L1, TCF15, AC015712.7, NUMBL, CCDC85A, ZNF692-DT, DSTN, RORB, CARF, ABHD6, MRTFA, AC093865.1, PLCG1, PLXDC1, ACTR10, ENSG00000248458, FAM241A, KLF3, PSRC1,
LNPEP, TAF1D, RSL1D1, PIWIL2, ARFGEF1, PFKFB2, ENSG00000226386, HINT3, NOTUM, EGLN1, LINC00513, MIR5684, RNF217, ENSG00000273654, GNG12-AS1, VPS13D, AP000317.1, NINJ2, PI4K2B, AC127496.2, THSD4, MIR4638, ARHGAP32, CYTIP, LINC02052,
MIR4531, PIGS, ATRX, SNX10, C10orf55, RNU6-1262P, STAMBPL1, SPCS3-AS1, RNA5SP19, PRPF39-DT, CNNM3, ZNF775, ENSG00000231534, PPP4R3B, TACC2, KLHL4, PALS1, PRPF19, RB1CC1, HDDC3, ZNF692, ENSG00000280233, QDPR, WNT7B, PPP1R14A,
PTBP1, GSK3B, ZMYM2, FAAP100, GSX1, GYG1P1, GIT2, CNKSR3, SYN2, MEGF9, OIP5, SMPD4P1, SAP30L, CCDC194, SYNE3, ELAC2, SEC14L4, UTP15, ALG6, ENSG00000262560, SGMS1, CACNA1B-AS2, AKAP1-DT, EGFL7, RORA-AS1,
AC108676.1, POMK, ENSG00000275944, ENSG00000274075, REST, ATP6V1B2, ENSG00000276087, MTRFR, DRC4, RN7SL632P, HEIH, RMC1, REEP4, VMAC, TM4SF18-AS1, AC009961.1, PMS2CL, ZNF689, FAM151B-DT, KCNJ16, DDX18, TDRKH, RPL19, ENSG00000272459, IL6,
AC004771.3, DCTN2, LINC01562, WDPCP, BTBD7, SERPINH1, MIR3190, SLC27A1, ENSG00000268061, DICER1-AS1, COPS5, ENSG00000279048, ENSG00000157306, AC242426.3, UQCRBP2, N4BP1, PTPRD-DT, ENSG00000267472, LIME1, AP1G1, H3C12, OGG1, ENSG00000261487, MRTO4, TCAP,
NUP37, NCAPH2, C2orf92, ENSG00000235848, ADPGK-AS1, ALLC, AL138767.1, AC012485.1, ENSG00000238221, CAMP, ZNF398, PLAU, MT-TT, MROH1, ENSG00000283577, SLAIN2, ZNF767P, HOXB2, ABHD13, VCX, ATP6AP1-DT, RNU6-1149P, AL355472.2, ENSG00000272081, LINC01990,
ENSG00000278050, HDGFL3, MIR7854, DPH7, ENSG00000196951, IL11, ENSG00000226819, CHTOP, IGLVI-70, CFAP221, RGS11, AC011815.1, FAM221A, ENSG00000270876, RNU6-103P, MNX1, PGAM1, DGKH, TLR10, NIPAL4, TPK1, SNCAIP-AS3, MIR6871, YIF1B, ZFHX3-AS1,
RIOK2, TMEM217, HMOX2, ELOVL5, KDELR3, ENTREP3, SLC38A2-AS1, AP003064.2, MIR4259, CHPT1, FRG1HP, MED10, C6orf52, SLC5A2, PNRC2, CBX3P2, NUP54, NUP85, SLC8A1, SH3GL3, RN7SL564P, NCOA1, CD86, LINC00904, NXN,
ARL5B, IQSEC3, AC145207.7, LRRC37A16P, DNASE1L3, DSP-AS1, LRRC34, ACTN4, Z82214.1, CTIF, YPEL3-DT, RPL17-C18orf32, FAM21EP, UMAD1, ENSG00000279447, HMGB3P27, RPL37AP9, SOX21-AS1, TM7SF2, LRP4-AS1, SEC23A-AS1, DNAJC25, STAG3L3, ENSG00000213310, LOC105375743,
VGF, ENSG00000238085, RN7SKP175, DTNA, SLC7A9, SOCS4, RPL21P43, SERHL2, UBE2V2, HAVCR1, HIC1, TMEM100, DNAH11, LOC100533997, AC087239.1, PTPN6, FBXL19-AS1, NFYB, ZNF425, ENSG00000248121, SH3RF1, CCT6A, LRIF1, SAMHD1, ENSG00000227910,
HOXA13, NR2F1, ENSG00000276784, C1QTNF1-AS1, CNOT8, TBC1D31, YWHAB, ZNF211, LINC00877, CNIH3, SEC24D, AC027682.6, NUDT19P4, PHF20, LILRP2, AHNAK2, ENSG00000272274, BLOC1S3, ENSG00000283234, GPX8, WNT10A, TMC8, ENSG00000253364, TMEM52, CLTA,
THG1L, FBXL18, C6orf120, MEGF8, AL353771.1, RNF123, IGFBP7-AS1, CDR2-DT, PPM1B, PIAS1, USP3-AS1, FCHSD1, HYI-AS1, REL-DT, FAM187A, GRTP1, ENSG00000223495, RNU4-1, ARIH1, LINC02389, ENSG00000242242, AC004257.1, COMMD1, ARMC9, ENSG00000281941,
ERVK3-1, EPHB6, ENSG00000120709, SH3D19, LOC124904039, COQ7, ARL11, BTG2-DT, ENO2, DOK2, AC087362.2, DESI1, TROAP, TPM3P9, FAM32A, MMP24OS, AMPD2, STXBP6, WASF2, RBM48, LCOR, PPM1J, NEUROD1, ARFGAP1, SCO2,
LSM3, AC108136.1, FAM120AOS, DNM1, FAM107B, RUFY2, CENPX, PTCD3, DCTN1, LINC02848, DTYMK, ENSG00000258666, LOC102724594, LOC105371773, LOC105371240, DOCK8, DVL1, ABCF1, ENSG00000257060, HELB, NAP1L3, GTF2A1, TNFSF4, TTC29, SRGAP3,
AC087749.2, ENSG00000278334, VXN, ATXN1L, SERPINB5, SLC18A1, SPATS2L, PRDM16, CBS, SCAF1, GFI1B, RPS6KA3, ENSG00000254854, ZNF346, MRPS28, COA7, TSR3, SYTL1, ARMC8, AC099063.1, ZNF461, ZNF563, RRM2, ENSG00000227632, H4C1,
MIR3193, ABHD12, PLIN2, NDUFA7, AC007795.1, DNAJC4, SPIN4, ENSG00000266933, ATMIN, AC133919.2, AP001496.2, FBXO8, ENSG00000260342, ENSG00000176912, ZNF75A, BRIX1, PRTG, TOP1, AC117383.1, FLG-AS1, CA2, ALOX12P2, BEST1, PDE1B, MIR203A,
SERBP1, LINC01767, MIR3142HG, F8, ENSG00000275674, CBY1, ENSG00000272438, GLTPD2, RBM46, IKBKB-DT, ADIRF, GPR158, ALG1L9P, ZNF302, SNX12, ENSG00000272888, RNU6-821P, ITPKC, GATA1, TRAJ50, HAUS2, ENSG00000274836, HDAC11-AS1, ACSS2, TUBB4A,
NIPAL2, POLR2J3-UPK3BL2, RNF38, ENSG00000224579, HERC3, STAP2, KANSL1-AS1, MPV17, FOXJ2, ZNF599, MYO15B, AC090229.1, H3C4, KRR1, ZNF709, PDCD6, CDC37L1-DT, PPP3CA, BRINP3, AC025165.5, DIRC3, NIT2, TAF10, ENSG00000224616, SLC25A36,
TMCO6, C8A, LOC101927609, TBILA, ENSG00000105793, MRC2, GCAT, SMAD3-AS1, ENSG00000272921, ENSG00000235181, ZNF787, ZSCAN16, PDPR2P, AL451069.2, SLC9A9, TPP2, PTGES3L-AARSD1, CHCHD1, ENSG00000249669, RNF224, PUS1, SLC30A8, MAST1, MEF2C-AS1, TRIM47,
CHSY1, ENSG00000226744, DCUN1D5, WFDC21P, ENSG00000279631, LRP11-AS1, KBTBD4, SH3GL1, LRRC78P, FAM171A1, AC091096.1, TTC39C-AS1, OMA1, SRGAP2B, CLSTN3, POF1B, ZNF445, PPP2R5E, RPL8P5, ZNF107, SKAP2, ENSG00000260669, CRLF2, ENSG00000259827, MRPL46,
AHRR, ENSG00000267750, OBSCN, TBX21, GLA, PLCE1, SCAMP5, SPATA6L, COMMD5, TYW5, FUS, ENSG00000279691, VASH1, SNORA26, DCP1A, MEPCE, UBE2A, KICS2, AL360268.2, CD226, POMT2, AC007881.3, RLF, H2AC11, ENSG00000203497,
COBL, AC003102.1, BBS2, AL138831.1, ST3GAL1, SYCP2, C3orf52, AK1, TPI1, SLC5A4-AS1, ALG2, LINC00567, LOC101927993, ENSG00000186493, ENSG00000235924, LINC01503, SAYSD1, AC013549.3, GRB2, Z93930.2, ENSG00000271855, ZNF22-AS1, MIR7845, SNORA50C, XRN2,
TRNP1, ANKRD28, TSSK3, RPL41, GPR173, ENSG00000235042, CR2, ENSG00000281955, RPS27AP4, ENSG00000215158, RBPJ, TNFSF13, SOX11, TBC1D24, IFRD2, ENSG00000215105, HOGA1, EN2-DT, UXT-AS1, ZC2HC1A, DNER, C6orf132, CRISPLD2, PACS1, ENSG00000225880,
LOC107986951, ZDHHC1, STPG1, ENSG00000255045, SHC1, ZNF354B, LIAS, RPL14, LINC01871, URB1, RFC1, LPIN2, UPP1, PIGB, RFTN1, ENSG00000227925, YIPF5, TSKU, LINC02265, CIB2, AC005696.1, MRPL43, AKT2, MIR4482, RSPH3,
ENSG00000255819, POT1, HPS3, TGFBR2, E2F2, ENSG00000266673, ENSG00000215447, PPIA, ENSG00000272645, NSD2, ARNT2, DDX23, ZCWPW2, ZNF813, CABLES2, DNAJC14, RNU7-27P, PECAM1, SNAPC4, ZNF475, HIBCH, RNU5F-1, MEIKIN, AC144836.1, ZNF324,
SNORA30B, HSD17B12, SMAD1, TIPRL, ANKRD36C, NELFCD, ENSG00000244265, ENSG00000266904, HIGD2A, TBR1, PPIB, CCDC78, SYT17, ATPAF1, RNU12, PPP2R5A, GFOD2, ZFAND1, AC098850.2, ATP5IF1, LINC00886, LINC03052, RNU6-797P, CFDP1, TRIM67-AS1,
ENSG00000279992, ATP1A1-AS1, ZNF236, AC110769.1, PRDM2, ARID5B, MAD2L1, PCOTH, TNIP1, DLG1-AS1, ZNF740, DUSP9, CKMT2-AS1, CAP1P2, PDGFA, RFX5-AS1, ZNF579, AJUBA, C5AR1, TECR, PDK4, POGK, NPSR1-AS1, USE1, PSMC5,
ENSG00000279753, MYDGF, SUSD5, PLRG1, NSMCE3, GRM1, COPB1, FAM78A, BTRC, ENSG00000224069, NBR2, ENSG00000257953, ENSG00000237637, ENSG00000215440, NEU4, AANAT, TUBA1A, KCNH3, H2AC16, ZNF286B, HPN-AS1, ZNF821, SLC9A4, CEP68, GNB1L,
CEP135, GSTO1, ARHGAP35, PALB2, AC021739.2, BIK, UST, REV1, NBPF1, EIF4EBP1, AC010542.2, KDM4D, ZMYND12, ACY1, AL449266.1, MRPL57, PIAS4, HHEX, LINC02987, PHLDB2, IGHD7-27, MIR575, TPT1, ASXL3, RBPJL,
SSBP1, AL354861.3, ENSG00000255518, SLC16A3, ENSG00000254973, SNCA, ENSG00000260219, ENSG00000237980, AP1S3, HLA-A, PEG3, TUFT1, SPIRE1, AC009093.6, ZNF792, SHANK2, SREK1IP1, SMIM45, EDIL3-DT, ENSG00000266302, TM4SF4, TBC1D28, LOC105375556, AC020978.5, ARHGEF2-AS2,
CAMTA1, BCHE, ENSG00000266950, MBD6, ENSG00000261226, ELOA, SIK2, RAET1E-AS1, CFP, RER1, HIBADH, ZNF850, AC100871.2, RN7SL525P, ZNF232, GRM7, MYCBP2, OTUD3, BMERB1, CBX1, PGBD5, MEX3B, TBX6, ENSG00000231294, CFAP184,
MIR153-2, DIAPH1-AS1, ENSG00000269547, AC138932.5, LINC00853, CCNK, TBC1D12, SNORA24B, SRSF9, INF2, CXCL3, NAA16, DUSP11, AC091564.2, SYNJ1, TIMM44, LRRC45, RRP7A, FCRL4, HOXC11, TMED7, UNC45A, LINC02818, CACNG7, ABL2,
ALDH1L1, SAP130, BIN3, TRPM6, AC093752.3, CDC50B, ENSG00000229228, GFPT1, MED29, LOC105375826, AC008735.1, LMAN2L, HIPK2, INHBA, MESD, SPON1, TRIM69, LYPD5, SUPT4H1, UBXN11, ENSG00000271849, LOC100289230, SZRD1, ZNF512, USP7-AS1,
ENSG00000228532, FOXC2, P4HA3, KIF1C, SPCS1, ZNF775-AS1, IMMT, WDR76, CCDC107, MLF1-DT, FABP6, TSPAN5, ENSG00000225795, PAXBP1, ENSG00000261067, TYMSP2, OBI1, GREB1, TGFA, SPARCL1, CD19, AC009269.3, MAP4K4, FBXO30, APOE,
ALPK2-AS1, PUM3, ENSG00000267519, ZNF551, ENSG00000262728, GPR137, NSUN2, LAMP2, GADD45GIP1, LFNG, C19orf47, UHRF1, SLC4A11, SNHG21, ENSG00000269110, MIR1284, CCNT1, OBSCN-AS1, EML4, DNAH9, ZNF24, PCDH10, SNORD27, ENSG00000260148, EEIG2,
ZDHHC18, AL133396.2, FER1L6-AS1, AARS1, C5orf24, ENSG00000256028, AL162253.1, CSF2RB, DDX56, CCDC47, FIG4, UBA2, SWSAP1, ENSG00000281162, TINCR, ENSG00000228175, FBXO9, ENSG00000133961, EMILIN1, PDAP1, SP110, USP43, MRPS16, EIF1AX, ESPN,
ENSG00000237317, UBE2G1, CIB1, HMGA2, RAPGEFL1, ADA, CASP7, EMC10, ENSG00000282413, NXPH4, RTF1, RNVU1-7, TRMT1, PRDM5, AL389889.1, NCEH1, HOXB3, TMEM25, AC127002.2, PLAAT5, RNU1-153P, CCDC68, DLL1, IRF2-DT, SPATA7,
ZNF688, ENSG00000226580, BCKDK, ADGRG3, ENSG00000254635, PTENP1-AS, NEDD4L, UCKL1, CEP128, PLOD2, TOR1B, DNAJB13, FAM86GP, SMIM26, TSPYL4, RNF115, TVP23C-CDRT4, LOC105372295, TRIOBP, PSMC4, MTHFSD, ENSG00000176124, ZFP3-DT, GPATCH1, STX3,
TMSB10, RCC1L, ZNF624, EGFLAM-AS2, AC061961.1, AC022535.1, RARS2, VCPKMT, SRGAP2, FABP7, CFAP70, USP54, CCNB3, ENSG00000256196, AC022400.4, VRTN, KANSL3, MIR194-2HG, MIR3912, NACC1, TRIM65, PLEKHG6, EBF2, AC012306.2, RN7SL38P,
ZNF506, GJB7, ZNF441, FAM133A, ENSG00000261496, ATPSCKMT, SCN1A, RIOX2, ENSG00000231802, PAAF1, SMC1B, ENSG00000248249, TMEM63C, AC133919.1, FSD1, IBA57, OTUD6B, TIMM8B, SLC16A8, ZFTA, HPS1, ETNK1-DT, MT-ND6, ZNF195, HSD17B7,
PPP2R3B, IL17B, CDK11A, RAB7A, OST4, FBH1, ENSG00000226440, CABLES1, SPATA17, PLEKHA2, HAL, AUH, AP000350.5, ZNF487, PRR7, TINAGL1, AC084882.1, KCNG1, MLLT10, BATF3, AC105180.1, DLK2, WDR53, IFI27L2, GMNC,
PPM1A, AIF1L, UBE2O, ILF3-DT, ENSG00000279711, DPF3, ENSG00000236816, ENKUR, ENSG00000277013, AC123912.1, ENSG00000259579, PHF1, ENSG00000271711, ZSCAN20, ENSG00000248740, SNED1, MIR3666, AC022007.1, PROSER3, C12orf43, ABHD11, CASD1, IBTK, HNRNPU, B4GALNT1,
ST6GAL1, BX255925.1, KMT2CP3, POC5, GADD45A, BARX1-DT, AC026191.1, AL390860.1, GRASLND, LOC101929698, FMO5, FOXM1, LZTR1, OPLAH, COX6B1, ATP10B, ZNF528-AS1, ENSG00000186704, RNU4-41P, AC007378.1, RAB3IL1, MOK, ENSG00000215909, RN7SL1, WDR4
